# GLUL

Organism: Homo sapiens
Source: miEAA, NPInter mature

microRNAs (110):
hsa-miR-623, hsa-miR-19b-2-5p, hsa-miR-3074-3p, hsa-miR-512-3p, hsa-miR-320b, hsa-miR-889-3p, hsa-miR-3119, hsa-miR-26a-1-3p, hsa-miR-449c-3p, hsa-miR-3170, hsa-miR-147a, hsa-miR-624-3p, hsa-miR-186-3p, hsa-miR-1207-3p, hsa-miR-3152-3p, hsa-miR-29a-3p, hsa-miR-382-3p, hsa-miR-98-5p, hsa-miR-4274, hsa-miR-1252-5p, hsa-miR-373-3p, hsa-miR-520e-3p, hsa-miR-302c-3p, hsa-miR-641, hsa-miR-203a-3p,
hsa-miR-374a-3p, hsa-miR-629-3p, hsa-miR-606, hsa-miR-511-5p, hsa-miR-185-3p, hsa-miR-508-3p, hsa-miR-302a-3p, hsa-miR-4291, hsa-miR-548c-3p, hsa-miR-3118, hsa-miR-645, hsa-miR-1283, hsa-miR-3164, hsa-miR-551b-3p, hsa-miR-497-3p, hsa-miR-134-5p, hsa-miR-32-3p, hsa-miR-34b-3p, hsa-miR-129-2-3p, hsa-miR-1258, hsa-miR-1825, hsa-miR-223-3p, hsa-miR-372-3p, hsa-miR-520b-3p, hsa-miR-19a-3p,
hsa-miR-545-3p, hsa-miR-520c-3p, hsa-miR-224-3p, hsa-miR-616-3p, hsa-miR-200b-3p, hsa-miR-485-3p, hsa-miR-924, hsa-miR-374b-3p, hsa-miR-1224-3p, hsa-miR-520a-3p, hsa-miR-100-3p, hsa-miR-4282, hsa-miR-802, hsa-miR-3163, hsa-miR-2278, hsa-miR-19b-1-5p, hsa-miR-26a-2-3p, hsa-miR-1226-3p, hsa-miR-421, hsa-miR-144-3p, hsa-miR-601, hsa-miR-520d-3p, hsa-miR-323b-3p, hsa-miR-149-3p, hsa-miR-302b-3p,
hsa-miR-423-3p, hsa-miR-1183, hsa-miR-1260b, hsa-miR-576-3p, hsa-miR-140-3p, hsa-miR-99b-3p, hsa-miR-200c-3p, hsa-miR-1260a, hsa-miR-340-3p, hsa-miR-92a-2-5p, hsa-miR-615-3p, hsa-miR-935, hsa-miR-4257, hsa-miR-429, hsa-miR-302e, hsa-miR-335-3p, hsa-miR-548b-3p, hsa-miR-554, hsa-miR-596, hsa-miR-888-3p, hsa-miR-2052, hsa-miR-3140-3p, hsa-miR-371a-3p, hsa-miR-544a, hsa-miR-599,
hsa-miR-193b-3p, hsa-miR-766-3p, hsa-miR-302d-3p, hsa-miR-513a-3p, hsa-miR-493-3p, hsa-miR-125a-3p, hsa-miR-630, hsa-miR-522-3p, hsa-miR-590-3p, hsa-miR-877-3p
